Relations of Homo sapiens CPEB3 in curated interaction databases, through Pathway Commons

CPEB3 interacts with CNOT7 (IntAct) [PMID 21336257]; CPEB4 (BioGRID) [PMID 33961781]; EGLN3 (IntAct/BioGRID) [PMID 26972000]; FGL1 (BioGRID) [PMID 22711986]; FGR (BioGRID) [PMID 22711986]; NXF1 (BioGRID) [PMID 22658674]; TNIK (IntAct) [PMID 31413325]; TOB1 (IntAct) [PMID 21336257]; TOB2 (IntAct) [PMID 21336257]; VIRMA (BioGRID) [PMID 29507755].